# GEPIRONE

Organism: Homo sapiens
Source: Probes & Drugs

Targets (9):
- HTR2A (5-hydroxytryptamine receptor 2A): biochemical pActivity 5.44
- DRD2 (dopamine receptor D2): biochemical pActivity 7.24; cellular pActivity 5.37
- HTR1A (5-hydroxytryptamine receptor 1A): biochemical pActivity 6.17
- HTR1F (5-hydroxytryptamine receptor 1F): biochemical pActivity 6.17
- ADRA1D (adrenoceptor alpha 1D): cellular pActivity 5.62
- HTR1D (5-hydroxytryptamine receptor 1D): biochemical pActivity 6.17
- ADRA1A (adrenoceptor alpha 1A): cellular pActivity 5.62
- HTR1B (5-hydroxytryptamine receptor 1B): biochemical pActivity 6.17
- ADRA1B (adrenoceptor alpha 1B): cellular pActivity 5.62
